Organism: Mus musculus
Source: CellMarker 2.0
Tissue: Brain
Condition: Medulloblastoma

Marker genes (5):
- Adgre1 (adhesion G protein-coupled receptor E1): experiment (PMID 32579914)
- Aif1 (allograft inflammatory factor 1): experiment (PMID 32579914)
- Cx3cr1 (C-X3-C motif chemokine receptor 1): experiment (PMID 32579914)
- P2ry12 (purinergic receptor P2Y, G-protein coupled 12): experiment (PMID 31983537)
- Tmem119 (transmembrane protein 119): experiment (PMID 31983537)

Cell type: Microglial cell, Brain, Medulloblastoma
Cell Ontology: CL:0000129
Papers: Astrocytic trans-Differentiation Completes a Multicellular Paracrine Feedback Loop Required for Medulloblastoma Tumor Growth. Cell 2020 (PMID 31983537) | NeuroD1 Dictates Tumor Cell Differentiation in Medulloblastoma. Cell reports 2020 (PMID 32579914)
